# quinate 3-dehydrogenase (NADP+) activity

Organism: Escherichia coli K-12
Source: Gene Ontology annotations
Aspect: molecular function
Evidence codes: EXP inferred from experiment; IEA electronic annotation

Catalysis of the reaction: quinate + NADP+ = 3-dehydroquinate + NADPH + H+.

Genes annotated directly (1):
- ydiB (quinate/shikimate dehydrogenase): enables, EXP PMID:12637497; EXP PMID:15596430; IEA

Identifier: GO:0052733
Parent terms: is a oxidoreductase activity, acting on the CH-OH group of donors, NAD or NADP as acceptor
